Organism: Homo sapiens
Source: GTRD 20.06 (part 3 of 14)
Method: at least one ChIP-seq meta-cluster of the factor in the promoter, -1000 to +100 bp from the transcription start site

Bound genes, continued:
ATP6V1C1, ATP6V1C2, ATP6V1D, ATP6V1E1, ATP6V1E2, ATP6V1F, ATP6V1FP2, ATP6V1G1, ATP6V1G1P2, ATP6V1G1P4, ATP6V1G1P5, ATP6V1G2, ATP6V1G2-DDX39B, ATP6V1G3, ATP6V1H, ATP7A, ATP7B, ATP8A1, ATP8A2, ATP8B1, ATP8B1-AS1, ATP8B2, ATP8B3, ATP8B4, ATP8B4-AS1,
ATP8B5P, ATP9A, ATP9B, ATPAF1, ATPAF2, ATPSCKMT, ATR, ATRAID, ATRN, ATRNL1, ATRX, ATXN1, ATXN10, ATXN1L, ATXN2, ATXN2-AS, ATXN2L, ATXN3, ATXN7, ATXN7L1, ATXN7L2, ATXN7L3, ATXN7L3-AS1, ATXN7L3B, ATXN8OS,
AUH, AUNIP, AUP1, AURKA, AURKAIP1, AURKB, AURKC, AUTS2, AVEN, AVIL, AVL9, AVP, AVPI1, AVPR1A, AVPR1B, AVPR1B-DT, AVPR2, AXDND1, AXIN1, AXIN2, AXL, AZGP1P1, AZGP1P2, AZI2, AZIN1,
AZIN2, AZU1, B2M, B3GALNT1, B3GALNT2, B3GALT1-AS1, B3GALT2, B3GALT4, B3GALT5, B3GALT5-AS1, B3GALT6, B3GALT9, B3GAT1, B3GAT1-DT, B3GAT2, B3GAT3, B3GLCT, B3GNT2, B3GNT3, B3GNT4, B3GNT5, B3GNT6, B3GNT7, B3GNT8, B3GNTL1P2,
B4GALNT1, B4GALNT2, B4GALNT3, B4GALNT4, B4GALT1, B4GALT1-AS1, B4GALT2, B4GALT3, B4GALT4, B4GALT5, B4GALT6, B4GALT7, B4GAT1, B4GAT1-DT, B9D1, B9D2, BAALC, BABAM1, BABAM2, BACC1, BACE1, BACE2, BACH2, BAD, BAG1,
BAG2, BAG3, BAG4, BAG5, BAG6, BAHCC1, BAHD1, BAIAP2, BAIAP2-DT, BAIAP2L1, BAIAP2L2, BAIAP3, BAK1, BALR6, BAMBI, BANF1, BANF2, BANK1, BANP, BAP1, BARD1, BARHL1, BARHL2, BARX1, BARX1-DT,
BARX2, BASP1, BASP1-AS1, BATF, BATF2, BATF3, BAX, BAZ1A, BAZ1A-AS1, BAZ1B, BAZ2A, BAZ2B, BAZ2B-AS1, BBC3, BBIP1, BBLN, BBLNP1, BBOF1, BBOX1, BBS1, BBS10, BBS12, BBS2, BBS4, BBS5,
BBS7, BBS7-DT, BBS9, BBX, BCAM, BCAN, BCAN-AS2, BCAP29, BCAP31, BCAP31P1, BCAR1, BCAR3, BCAS1, BCAS2, BCAS3, BCAS4, BCAT1, BCAT2, BCCIP, BCDIN3D, BCDIN3D-AS1, BCHE, BCKDHA, BCKDHB, BCKDK,
BCL10, BCL11A, BCL11B, BCL2, BCL2A1, BCL2L1, BCL2L1-AS1, BCL2L10, BCL2L11, BCL2L12, BCL2L13, BCL2L14, BCL2L2, BCL2L2-PABPN1, BCL3, BCL6, BCL6B, BCL7A, BCL7B, BCL7C, BCL9, BCL9L, BCLAF1, BCO1, BCO2,
BCOR, BCORL1, BCORP1, BCR, BCRP2, BCRP3, BCRP4, BCRP7, BCRP8, BCS1L, BCYRN1, BDH1, BDH2, BDKRB1, BDKRB2, BDNF, BDNF-AS, BDP1, BEAN1, BEAN1-AS1, BECN1, BECN2, BEGAIN, BEND3, BEND3P2,
BEND4, BEND5, BEND6, BEND7, BEST1, BEST2, BEST3, BEST4, BET1, BET1L, BEX1, BEX2, BEX3, BEX4, BEX5, BFAR, BFSP1, BFSP2, BFSP2-AS1, BGLAP, BGLT3, BHLHA15, BHLHA9, BHLHE22, BHLHE22-AS1,
BHLHE23, BHLHE40, BHLHE40-AS1, BHLHE41, BHMT, BHMT2, BICC1, BICD1, BICD1-AS1, BICD1P1, BICD2, BICDL1, BICDL2, BICRA, BICRA-AS2, BICRAL, BID, BIK, BIN1, BIN2, BIN3, BIRC2, BIRC3, BIRC5, BIRC6,
BIRC6-AS2, BIRC7, BISPR, BIVM, BKGD, BLACAT1, BLACE, BLCAP, BLK, BLM, BLMH, BLNK, BLOC1S1, BLOC1S2, BLOC1S3, BLOC1S4, BLOC1S5, BLOC1S5-TXNDC5, BLOC1S6, BLTP1, BLTP2, BLTP3A, BLTP3B, BLTP3B-DT, BLVRA,
BLVRB, BLZF1, BMAL1, BMAL2, BMERB1, BMF, BMI1, BMP1, BMP10, BMP2, BMP2K, BMP2K-DT, BMP3, BMP4, BMP6, BMP7, BMP8A, BMP8B, BMPER, BMPR1A, BMPR1AP1, BMPR1B, BMPR2, BMS1, BMS1P1,
BMS1P4, BMS1P4-AGAP5, BMX, BNC1, BNC2, BNC2-AS1, BNIP1, BNIP2, BNIP3, BNIP3L, BNIP3P1, BNIP3P11, BNIP3P37, BNIP3P39, BNIP3P40, BNIP3P8, BNIPL, BOC, BOD1, BOD1L1, BOD1L2, BOK, BOLA1, BOLA2P2, BOLA2P3,
BOLA3, BOLA3-DT, BOLL, BOP1, BORA, BORCS5, BORCS6, BORCS7, BORCS8, BPGM, BPHL, BPI, BPIFA2, BPIFB4, BPIFB6, BPNT1, BPNT2, BPTF, BRAF, BRAFP1, BRAP, BRAT1, BRCA1, BRCA2, BRCC3,
BRCC3P1, BRD1, BRD10, BRD2, BRD3, BRD3OS, BRD4, BRD7, BRD7P1, BRD7P2, BRD7P5, BRD8, BRD9, BRD9P1, BRD9P2, BRDT, BRF1, BRF2, BRI3, BRI3BP, BRI3P2, BRICD5, BRINP1, BRINP2, BRINP3,
BRINP3-DT, BRIP1, BRIX1, BRIX1P1, BRK1, BRK1P2, BRME1, BRMS1, BRMS1L, BROX, BRPF1, BRPF3, BRSK1, BRSK2, BRWD1, BRWD1P3, BRWD3, BSCL2, BSDC1, BSG, BSN, BSN-DT, BSND, BSNDP4, BSPH1,
BSPRY, BST1, BST2, BSX, BTAF1, BTBD1, BTBD10, BTBD10P1, BTBD16, BTBD17, BTBD18, BTBD19, BTBD2, BTBD3, BTBD3-AS1, BTBD6, BTBD7, BTBD8, BTBD9, BTBD9-AS1, BTC, BTD, BTF3, BTF3L4, BTG1,
BTG2, BTG2-DT, BTG3, BTG3-AS1, BTG4, BTK, BTLA, BTN1A1, BTN2A1, BTN2A2, BTN2A3P, BTN3A1, BTN3A2, BTN3A3, BTNL12P, BTNL2, BTNL8, BTNL9, BTRC, BUB1, BUB1B, BUB3, BUD13, BUD13-DT, BUD23,
BUD31, BX005019.1, BX072579.1, BX072579.2, BX255925.1, BX284656.1, BX284656.2, BX284668.6, BX322234.2, BX322557.1, BX322559.1, BX323046.1, BX470209.1, BX470209.2, BX539320.1, BX640514.1, BX890604.1, BX927359.1, BYSL, BZW1, BZW1-AS1, BZW2, C10orf105, C10orf113, C10orf143,
C10orf53, C10orf55, C10orf67, C10orf67-AS1, C10orf71, C10orf88, C10orf88B, C10orf90, C10orf95, C10orf95-AS1, C11orf21, C11orf24, C11orf42, C11orf52, C11orf58, C11orf65, C11orf68, C11orf71, C11orf91, C11orf96, C11orf97, C11orf98, C12orf42, C12orf43, C12orf56,
C12orf57, C12orf60, C12orf75, C12orf75-AS1, C12orf76, C13orf42, C13orf46, C14orf119, C14orf132, C14orf180, C14orf39, C14orf93, C15orf40, C15orf61, C15orf62, C16orf46, C16orf46-AS1, C16orf54, C16orf86, C16orf89, C16orf95, C16orf95-DT, C17orf100, C17orf107, C17orf113,
C17orf114, C17orf58, C17orf67, C17orf75, C17orf78, C18orf32, C18orf54, C19orf12, C19orf25, C19orf33, C19orf38, C19orf44, C19orf47, C19orf48P, C19orf53, C19orf67, C19orf73, C19orf81, C19orf84, C1D, C1GALT1, C1GALT1C1, C1GALT1C1L, C1GALT1P3, C1orf105,
C1orf115, C1orf116, C1orf122, C1orf141, C1orf146, C1orf159, C1orf162, C1orf167, C1orf167-AS1, C1orf174, C1orf198, C1orf21, C1orf21-DT, C1orf210, C1orf216, C1orf220, C1orf232, C1orf35, C1orf50, C1orf50-AS1, C1orf52, C1orf53, C1orf54, C1orf56, C1orf74,
C1orf87, C1orf94, C1QA, C1QB, C1QBP, C1QL1, C1QL1P1, C1QL3, C1QL4, C1QTNF1, C1QTNF1-AS1, C1QTNF12, C1QTNF3, C1QTNF4, C1QTNF5, C1QTNF6, C1QTNF7, C1QTNF8, C1QTNF9, C1R, C1RL, C1RL-AS1, C2, C20orf141, C20orf144,
C20orf203, C20orf204, C20orf96, C21orf58, C21orf91, C22orf15, C22orf23, C22orf31, C22orf39, C22orf42, C22orf46P, C2CD2, C2CD2L, C2CD3, C2CD4A, C2CD4B, C2CD4C, C2CD4D, C2CD5, C2orf15, C2orf42, C2orf48, C2orf68, C2orf69, C2orf72,
C2orf76, C2orf80, C2orf92, C3, C3AR1, C3orf18, C3orf22, C3orf36, C3orf38, C3orf49, C3orf52, C3orf62, C3orf70, C3orf80, C3orf85, C3orf86P, C4A, C4BPA, C4BPAP2, C4BPB, C4orf17, C4orf33, C4orf36, C4orf46, C4orf54,
C5, C5AR1, C5AR2, C5orf15, C5orf22, C5orf24, C5orf34, C5orf47, C5orf52, C5orf63, C6orf118, C6orf120, C6orf132, C6orf136, C6orf141, C6orf15, C6orf47, C6orf52, C6orf58, C6orf62, C6orf89, C7, C7orf25, C7orf33, C7orf57,
C8A, C8G, C8orf33, C8orf34, C8orf34-AS1, C8orf44, C8orf48, C8orf58, C8orf74, C8orf76, C8orf82, C8orf88, C8orf90, C9, C9orf152, C9orf153, C9orf163, C9orf40, C9orf43, C9orf47, C9orf50, C9orf57, C9orf72, C9orf78, C9orf85,
CA1, CA10, CA11, CA12, CA13, CA14, CA15P1, CA2, CA3, CA4, CA5A, CA5B, CA5BP1, CA7, CA8, CA9, CAAP1, CAB39, CAB39L, CAB39P1, CABCOCO1, CABIN1, CABLES1, CABLES2, CABP1,
CABP1-DT, CABP2, CABP4, CABP7, CABP7-DT, CABYR, CABYRP1, CACFD1, CACHD1, CACNA1A, CACNA1B, CACNA1B-AS2, CACNA1D, CACNA1E, CACNA1F, CACNA1G, CACNA1G-AS1, CACNA1H, CACNA1I, CACNA1S, CACNA2D1, CACNA2D1-AS1, CACNA2D2, CACNA2D3, CACNA2D4,
CACNB1, CACNB2, CACNB3, CACNB4, CACNG1, CACNG2, CACNG4, CACNG5, CACNG6, CACNG7, CACNG8, CACTIN, CACTIN-AS1, CACUL1, CACYBP, CACYBPP3, CAD, CADM1, CADM2, CADM3, CADM4, CADPS, CADPS2, CAGE1, CALB1,
CALB2, CALCA, CALCB, CALCOCO1, CALCOCO2, CALCP, CALCR, CALCRL, CALD1, CALHM1, CALHM2, CALHM3, CALHM6, CALM1, CALM1P1, CALM2, CALM3, CALML4, CALN1, CALR, CALR3, CALU, CALY, CAMK1, CAMK1D,
CAMK1G, CAMK2A, CAMK2B, CAMK2D, CAMK2G, CAMK2N1, CAMK2N2, CAMK4, CAMKK1, CAMKK2, CAMKMT, CAMKV, CAMLG, CAMP, CAMSAP1, CAMSAP2, CAMSAP3, CAMTA1, CAMTA2, CAND1, CAND2, CANT1, CANX, CAP1, CAP1P2,
CAP2, CAP2P1, CAPG, CAPN1, CAPN1-AS1, CAPN10, CAPN10-DT, CAPN12, CAPN13, CAPN14, CAPN15, CAPN2, CAPN3, CAPN5, CAPN7, CAPN8, CAPN9, CAPNS1, CAPRIN1, CAPRIN2, CAPS, CAPS2, CAPZA1, CAPZA2, CAPZB,
CARD10, CARD11, CARD11-AS1, CARD14, CARD16, CARD19, CARD6, CARD8, CARD8-AS1, CARD9, CARF, CARHSP1, CARHSP1-DT, CARM1, CARMIL1, CARMIL2, CARMIL2P1, CARMIL3, CARNMT1, CARS1, CARS1P2, CARS2, CARTPT, CASC11, CASC16,
CASC18, CASC2, CASC20, CASC3, CASD1, CASK, CASKIN1, CASKIN2, CASP1, CASP10, CASP14, CASP2, CASP3, CASP4, CASP5, CASP6, CASP7, CASP8, CASP8AP2, CASP9, CASR, CASS4, CAST, CASTOR1, CASTOR2,
CASTOR3P, CASZ1, CAT, CATIP-AS1, CATSPER1, CATSPER2, CATSPER2P1, CATSPER2P2, CATSPER4, CATSPERB, CATSPERD, CATSPERE, CATSPERG, CATSPERH, CATSPERQ, CATSPERT, CATSPERZ, CAV1, CAV2, CAV2-DT, CAV3, CAVIN1, CAVIN2, CAVIN3, CAVIN4,
CBARP, CBFA2T2, CBFA2T3, CBFB, CBL, CBLB, CBLC, CBLIF, CBLL1, CBLL1-AS1, CBLN1, CBLN2, CBLN3, CBLN4, CBR1, CBR3, CBR3-AS1, CBR4, CBX1, CBX2, CBX3, CBX3P2, CBX4, CBX5, CBX6,
CBX7, CBX8, CBY1, CBY3, CC2D1A, CC2D1B, CC2D2A, CC2D2B, CCAR1, CCAR2, CCAT2, CCBE1, CCDC102A, CCDC102B, CCDC106, CCDC107, CCDC110, CCDC112, CCDC116, CCDC117, CCDC12, CCDC120, CCDC121, CCDC122, CCDC124,
CCDC125, CCDC126, CCDC127, CCDC13, CCDC13-AS1, CCDC134, CCDC136, CCDC137, CCDC137P1, CCDC137P2, CCDC138, CCDC14, CCDC140, CCDC141, CCDC142, CCDC144A, CCDC144CP, CCDC144NL, CCDC146, CCDC146-AS1, CCDC148, CCDC149, CCDC15, CCDC150, CCDC152,
CCDC154, CCDC157, CCDC158, CCDC159, CCDC160, CCDC162P, CCDC163, CCDC166, CCDC167, CCDC169, CCDC169-SOHLH2, CCDC17, CCDC170, CCDC171, CCDC174, CCDC175, CCDC177, CCDC178, CCDC179, CCDC18, CCDC180, CCDC181, CCDC183, CCDC183-AS1, CCDC184,
CCDC186, CCDC187, CCDC188, CCDC190, CCDC191, CCDC192, CCDC194, CCDC196, CCDC197, CCDC198, CCDC200, CCDC22, CCDC24, CCDC25, CCDC27, CCDC28A, CCDC28A-AS1, CCDC28B, CCDC3, CCDC30, CCDC32, CCDC33, CCDC33-AS1, CCDC34, CCDC38,
CCDC39-AS1, CCDC40, CCDC42, CCDC43, CCDC47, CCDC50, CCDC51, CCDC57, CCDC59, CCDC6, CCDC60, CCDC61, CCDC62, CCDC63, CCDC66, CCDC68, CCDC69, CCDC7, CCDC71, CCDC71L, CCDC73, CCDC74A, CCDC74B, CCDC77, CCDC78,
CCDC8, CCDC80, CCDC81, CCDC82, CCDC83, CCDC85A, CCDC85B, CCDC85C, CCDC86, CCDC86P2, CCDC87, CCDC88A, CCDC88B, CCDC88C, CCDC88C-DT, CCDC9, CCDC90B, CCDC91, CCDC92, CCDC92B, CCDC93, CCDC97, CCDC9B, CCER1, CCER2,
CCHCR1, CCK, CCKAR, CCKBR, CCL1, CCL11, CCL14, CCL15, CCL17, CCL18, CCL19, CCL2, CCL22, CCL23, CCL24, CCL25, CCL27, CCL28, CCL3, CCL3-AS1, CCL3L3, CCL4, CCL4L2, CCL5, CCL5-AS1,
CCL8, CCM2, CCM2L, CCN1, CCN2, CCN3, CCN4, CCN5, CCN6, CCNA1, CCNA2, CCNB1, CCNB1IP1, CCNB2, CCNB3, CCNC, CCND1, CCND2, CCND2-AS1, CCND3, CCND3P1, CCNDBP1, CCNE1, CCNE2, CCNF,
CCNG1, CCNG1P1, CCNG2, CCNG2P1, CCNH, CCNI, CCNI2, CCNJ, CCNJL, CCNK, CCNL1, CCNL2, CCNO, CCNO-DT, CCNP, CCNQ, CCNT1, CCNT2, CCNY, CCNYL1, CCNYL2, CCNYL6, CCNYL7, CCP110, CCPG1,
CCR1, CCR10, CCR12P, CCR2, CCR3, CCR4, CCR5, CCR5AS, CCR6, CCR7, CCR9, CCRL2, CCS, CCSAP, CCSER1, CCSER2, CCT2, CCT3, CCT4, CCT5, CCT6A, CCT6B, CCT6P1, CCT6P3, CCT7,
CCT8, CCZ1, CCZ1B, CCZ1P1, CD101, CD101-AS1, CD109, CD109-AS1, CD151, CD163, CD163L1, CD164, CD164L2, CD177, CD180, CD19, CD1A, CD1B, CD1C, CD1D, CD1E, CD2, CD200, CD200R1, CD200R1L,
CD207, CD209, CD22, CD226, CD24, CD244, CD247, CD248, CD24P5, CD27, CD27-AS1, CD274, CD276, CD28, CD2AP, CD2BP2, CD300A, CD300C, CD300LB, CD300LD, CD300LD-AS1, CD300LF, CD300LG, CD302, CD320,
CD33, CD34, CD36, CD37, CD38, CD3D, CD3E, CD3G, CD4, CD40, CD44, CD44-DT, CD46, CD46P1, CD47, CD48, CD5, CD52, CD53, CD55, CD58, CD59, CD5L, CD6, CD63,
CD63-AS1, CD68, CD69, CD7, CD70, CD72, CD74, CD79A, CD79B, CD80, CD81, CD81-AS1, CD82, CD82-AS1, CD83, CD83P1, CD84, CD86, CD8A, CD8B2, CD9, CD93, CD96, CD99, CD99L2,
CD99P1, CDA, CDADC1, CDAN1, CDC123, CDC14A, CDC14B, CDC16, CDC20, CDC20-DT, CDC20B, CDC20P1, CDC23, CDC25A, CDC25B, CDC25C, CDC26, CDC27, CDC34, CDC37, CDC37L1, CDC37L1-DT, CDC40, CDC42, CDC42BPA,
CDC42BPB, CDC42BPG, CDC42EP1, CDC42EP2, CDC42EP3, CDC42EP4, CDC42EP5, CDC42P1, CDC42SE1, CDC42SE2, CDC45, CDC50A, CDC50B, CDC5L, CDC6, CDC7, CDC73, CDCA2, CDCA3, CDCA4, CDCA5, CDCA7, CDCA7L, CDCA7P1, CDCA7P2,
CDCA8, CDCP1, CDCP2, CDH1, CDH10, CDH11, CDH13, CDH13-AS2, CDH15, CDH16, CDH17, CDH18, CDH18-AS1, CDH19, CDH2, CDH2-AS1, CDH20, CDH22, CDH23, CDH23-AS1, CDH24, CDH26, CDH3, CDH4, CDH4-AS1,
CDH4-AS2, CDH5, CDH6, CDH7, CDH8, CDH9, CDHR1, CDHR2, CDHR3, CDHR5, CDIN1, CDIP1, CDIPT, CDIPTOSP, CDK1, CDK10, CDK11A, CDK11B, CDK12, CDK13, CDK14, CDK15, CDK16, CDK17, CDK18,
CDK19, CDK2, CDK20, CDK2AP1, CDK2AP2, CDK3, CDK4, CDK5, CDK5P1, CDK5R1, CDK5R2, CDK5RAP1, CDK5RAP2, CDK5RAP3, CDK6, CDK6-AS1, CDK7, CDK8, CDK9, CDKAL1, CDKL1, CDKL2, CDKL3, CDKL4, CDKL5,
CDKN1A, CDKN1B, CDKN1C, CDKN2A, CDKN2AIP, CDKN2B, CDKN2B-AS1, CDKN2C, CDKN2D, CDKN3, CDNF, CDO1, CDON, CDONP1, CDPF1, CDR2, CDR2-DT, CDR2L, CDRT15P3, CDRT4, CDRT7, CDS1, CDS2, CDSN, CDT1,
CDV3, CDX1, CDX2, CDYL, CDYL-AS1, CDYL2, CEACAM1, CEACAM16, CEACAM16-AS1, CEACAM19, CEACAM21, CEACAM22P, CEACAM3, CEACAM4, CEACAM7, CEACAM8, CEACAMP10, CEBPA, CEBPA-DT, CEBPB, CEBPB-AS1, CEBPE, CEBPG, CEBPZ, CEBPZOS,
CECR2, CECR3, CEL, CELA1, CELA2A, CELA2B, CELA3A, CELA3B, CELF1, CELF2, CELF2-AS2, CELF3, CELF4, CELF5, CELF6, CELSR1, CELSR2, CELSR3, CEMIP, CEMIP2, CEMP1, CENATAC, CEND1, CENPA, CENPB,
CENPBD1P, CENPC, CENPCP1, CENPE, CENPF, CENPH, CENPI, CENPK, CENPL, CENPM, CENPN, CENPO, CENPP, CENPPP1, CENPQ, CENPS, CENPS-CORT, CENPT, CENPU, CENPUP2, CENPV, CENPW, CENPX, CEP104, CEP112,
CEP120, CEP126, CEP128, CEP131, CEP135, CEP15, CEP152, CEP162, CEP164, CEP164P1, CEP170, CEP170B, CEP19, CEP192, CEP192P1, CEP20, CEP250, CEP290, CEP295, CEP295NL, CEP350, CEP41, CEP43, CEP44, CEP55,
CEP57, CEP57L1, CEP63, CEP68, CEP70, CEP72, CEP76, CEP78, CEP83, CEP83-DT, CEP85, CEP85L, CEP89, CEP95, CEP97, CEPT1, CERCAM, CERK, CERKL, CEROX1, CERS1, CERS2, CERS3, CERS4, CERS5,
CERS6, CERT1, CES1, CES2, CES3, CES4A, CES5A, CETN1, CETN2, CETN3, CETN3-AS1, CETP, CFAP100, CFAP100-DT, CFAP107, CFAP119, CFAP126, CFAP141, CFAP144, CFAP157, CFAP161, CFAP184, CFAP184-OT1, CFAP20, CFAP206,
CFAP20DC, CFAP20DC-AS1, CFAP210, CFAP221, CFAP251, CFAP263, CFAP276, CFAP298, CFAP298-TCP10L, CFAP299, CFAP300, CFAP36, CFAP410, CFAP418, CFAP418-AS1, CFAP43, CFAP44, CFAP45, CFAP46, CFAP47, CFAP52, CFAP53, CFAP54, CFAP57, CFAP58,
CFAP58-DT, CFAP61, CFAP65, CFAP65-AS1, CFAP68, CFAP69, CFAP69P1, CFAP70, CFAP73, CFAP74, CFAP77, CFAP90, CFAP91, CFAP92, CFAP95, CFAP95-DT, CFAP96, CFAP97, CFAP97D1, CFAP97D2, CFAP99, CFB, CFD, CFDP1, CFH,
CFHR3, CFHR5, CFI, CFL1, CFL1P1, CFL2, CFLAR, CFLAR-AS1, CFP, CFTR, CGAS, CGB1, CGB2, CGB5, CGB7, CGGBP1, CGN, CGNL1, CGREF1, CGRRF1, CH25H, CHAC1, CHAC2, CHAD, CHADL,
CHAF1A, CHAF1B, CHAMP1, CHAT, CHCHD1, CHCHD10, CHCHD2, CHCHD2P1, CHCHD2P11, CHCHD3, CHCHD4, CHCHD5, CHCHD6, CHCHD7, CHCT1, CHD1, CHD1L, CHD2, CHD3, CHD4, CHD5, CHD6, CHD7, CHD8, CHD9,
CHD9NB, CHDH, CHEK1, CHEK2, CHEK2P2, CHERP, CHFR, CHGA, CHGB, CHI3L1, CHI3L2, CHIA, CHIAP2, CHIC1, CHIC2, CHID1, CHILL1, CHIT1, CHKA, CHKB, CHKB-CPT1B, CHKB-DT, CHL1, CHLSN, CHM,
CHML, CHMP1A, CHMP1B, CHMP1B2P, CHMP2A, CHMP2B, CHMP3, CHMP3-AS1, CHMP4A, CHMP4B, CHMP4C, CHMP5, CHMP6, CHMP7, CHN1, CHN2, CHODL, CHORDC1, CHP1, CHP2, CHPF, CHPF2, CHPT1, CHRAC1, CHRD,
CHRDL1, CHRDL2, CHRM1, CHRM1-AS1, CHRM2, CHRM3, CHRM3-AS2, CHRM5, CHRNA1, CHRNA2, CHRNA3, CHRNA4, CHRNA5, CHRNA6, CHRNA7, CHRNA9, CHRNB1, CHRNB2, CHRNB4, CHRND, CHRNE, CHRNG, CHROMR, CHST1, CHST10,
CHST11, CHST12, CHST13, CHST14, CHST15, CHST2, CHST3, CHST4, CHST5, CHST6, CHST7, CHST8, CHST9, CHSY1, CHSY3, CHTF18, CHTF8, CHTOP, CHUK, CHURC1, CHURC1-FNTB, CIAO1, CIAO2A, CIAO2AP1, CIAO2B,
CIAO3, CIAPIN1, CIART, CIB1, CIB2, CIB3, CIB4, CIBAR1, CIBAR1-DT, CIBAR2, CIC, CIDEA, CIDEB, CIDECP1, CIDECP2, CIITA, CILK1, CILP, CILP2, CIMAP1B, CIMAP1C, CIMAP1D, CIMAP2, CIMAP3, CIMIP1,
CIMIP2A, CIMIP2B, CIMIP2C, CIMIP4, CIMIP5, CIMIP6, CINP, CIP2A, CIPC, CIR1P3, CIRBP, CIRBP-AS1, CIROZ, CIRSR, CISD1, CISD2, CISD3, CISH, CISTR, CIT, CITED1, CITED2, CITED4, CIZ1, CKAP2,
CKAP2-DT, CKAP2L, CKAP4, CKAP5, CKB, CKLF, CKLF-CMTM1, CKM, CKMT2, CKMT2-AS1, CKS1B, CKS2, CLASP1, CLASP2, CLASRP, CLBA1, CLC, CLCA1, CLCA2, CLCC1, CLCF1, CLCN1, CLCN2, CLCN3, CLCN3P1,
CLCN4, CLCN5, CLCN6, CLCN7, CLCNKA, CLCNKB, CLDN1, CLDN10, CLDN10-AS1, CLDN11, CLDN12, CLDN14, CLDN14-AS1, CLDN15, CLDN16, CLDN18, CLDN19, CLDN2, CLDN22, CLDN23, CLDN24, CLDN25, CLDN3, CLDN4, CLDN5,
CLDN6, CLDN7, CLDN9, CLDND1, CLDND1-AS1, CLDND2, CLEC10A, CLEC11A, CLEC12A, CLEC12B, CLEC14A, CLEC16A, CLEC17A, CLEC18B, CLEC1A, CLEC20A, CLEC2B, CLEC2D, CLEC2L, CLEC3A, CLEC3B, CLEC4A, CLEC4C, CLEC4D, CLEC4E,
CLEC4G, CLEC4OP, CLEC5A, CLEC7A, CLEC9A, CLECL1P, CLGN, CLHC1, CLIC1, CLIC2, CLIC3, CLIC4, CLIC5, CLIC6, CLINT1, CLIP1, CLIP2, CLIP3, CLIP4, CLK1, CLK2, CLK3, CLK4, CLLU1, CLLU1-AS1,
CLMAT3, CLMB, CLMN, CLMP, CLN3, CLN5, CLN6, CLN8, CLN8-AS1, CLNK, CLNS1A, CLOCK, CLP1, CLPB, CLPP, CLPS, CLPSL1, CLPSL2, CLPTM1, CLPTM1L, CLPX, CLRN1, CLSPN, CLSTN1, CLSTN2,
CLSTN3, CLTA, CLTB, CLTC, CLTCL1, CLU, CLUH, CLUHP3, CLUHP5, CLUL1, CLVS1, CLVS2, CLXN, CLYBL, CMA1, CMAHP, CMAS, CMBL, CMC1, CMC2, CMC4, CMIP, CMKLR1, CMKLR2, CMPK1,
CMPK1P2, CMPK2, CMTM1, CMTM2, CMTM3, CMTM4, CMTM5, CMTM6, CMTM7, CMTM8, CMTR1, CMTR2, CMYA5, CNBD1, CNBD2, CNBP, CNDP1, CNDP2, CNEP1R1, CNFN, CNGA1, CNGA3, CNGA4, CNGB1, CNIH1,
CNIH2, CNIH3, CNIH3-AS2, CNIH4, CNKSR1, CNKSR2, CNKSR3, CNMD, CNN1, CNN2, CNN2P10, CNN3, CNNM1, CNNM2, CNNM3, CNNM4, CNOT1, CNOT10, CNOT10-AS1, CNOT11, CNOT12, CNOT2, CNOT3, CNOT4, CNOT6,
CNOT6L, CNOT7, CNOT8, CNOT9, CNP, CNPPD1, CNPY1, CNPY2, CNPY3, CNPY4, CNR1, CNR2, CNRIP1, CNST, CNTD1, CNTFR, CNTFR-AS1, CNTLN, CNTN1, CNTN2, CNTN3, CNTN4, CNTN5, CNTNAP1, CNTNAP2,
CNTNAP3B, CNTNAP4, CNTNAP5, CNTNAP5-DT, CNTRL, CNTROB, COA1, COA3, COA4, COA5, COA6, COA6-AS1, COA7, COA8, COASY, COBL, COBLL1, COCH, COCH-AS1, COG1, COG2, COG3, COG4, COG5, COG6,
COG7, COG8, COIL, COL10A1, COL11A1, COL11A2, COL11A2P1, COL12A1, COL13A1, COL14A1, COL15A1, COL16A1, COL17A1, COL18A1, COL18A1-AS1, COL18A1-AS2, COL19A1, COL1A1, COL1A2, COL20A1, COL21A1, COL22A1, COL23A1, COL24A1, COL25A1,
COL25A1-DT, COL26A1, COL27A1, COL28A1, COL2A1, COL3A1, COL4A1, COL4A2, COL4A2-AS1, COL4A2-AS2, COL4A4, COL4A5, COL4A6, COL5A1, COL5A2, COL5A3, COL6A1, COL6A2, COL6A3, COL6A4P1, COL6A5, COL6A6, COL7A1, COL8A1, COL8A2,
COL9A1, COL9A2, COL9A3, COLCA1, COLEC11, COLEC12, COLGALT1, COLGALT2, COLQ, COMMD1, COMMD10, COMMD2, COMMD3, COMMD3-BMI1, COMMD4, COMMD5, COMMD5P1, COMMD6, COMMD7, COMMD8, COMMD9, COMP, COMT, COMTD1, COP1,
COP1P1, COPA, COPB1, COPB2, COPB2-DT, COPE, COPG1, COPG2, COPRS, COPS2, COPS3, COPS4, COPS5, COPS6, COPS7A, COPS7B, COPS8, COPS8-DT, COPS9, COPZ1, COPZ2, COQ10A, COQ10B, COQ2, COQ3,
COQ4, COQ5, COQ6, COQ7, COQ7-DT, COQ8A, COQ8B, COQ9, CORIN, CORIN-AS1, CORO1A, CORO1B, CORO1C, CORO2A, CORO2B, CORO6, CORO7, CORO7-PAM16, COSMOC, COTL1, COX10, COX10-DT, COX11, COX14, COX15,
COX16, COX17, COX18, COX19, COX20, COX4I1, COX4I2, COX5A, COX5B, COX5BP2, COX6A1, COX6A2, COX6B1, COX6B2, COX6C, COX6CP13, COX6CP14, COX6CP15, COX6CP18, COX6CP5, COX6CP7, COX7A1, COX7A2, COX7A2L, COX7B,
COX7B2, COX7BP4, COX7C, COX7CP3, COX7CP4, COX8A, COX8C, COX8CP1, COXFA4, COXFA4L2, COXFA4L3, CP, CPA1, CPA3, CPA4, CPA5, CPA6, CPAMD8, CPAMD8P1, CPAP, CPB1, CPB2-AS1, CPD, CPE, CPEB1,
CPEB1-AS1, CPEB2, CPEB2-DT, CPEB3, CPEB4, CPED1, CPLANE1, CPLANE2, CPLX1, CPLX2, CPLX3, CPM, CPN1, CPN2, CPNE1, CPNE2, CPNE3, CPNE4, CPNE5, CPNE6, CPNE7, CPNE8, CPNE9, CPOX, CPPED1,
CPQ, CPS1, CPSF1, CPSF2, CPSF3, CPSF4, CPSF4L, CPSF6, CPSF7, CPT1A, CPT1B, CPT1C, CPT2, CPTP, CPVL, CPVL-AS1, CPXCR1, CPXM1, CPXM2, CPZ, CR1, CR1L, CR2, CR382287.2, CR392039.4,
CR559946.1, CR559946.2, CR936218.1, CRABP1, CRABP2, CRACD, CRACDL, CRACR2A, CRACR2B, CRADD, CRADD-AS1, CRAMP1, CRAT, CRAT37, CRB1, CRB2, CRB3, CRB3P1, CRBN, CRCP, CREB1, CREB3, CREB3L1, CREB3L2, CREB3L3,
CREB3L4, CREB5, CREBBP, CREBL2, CREBRF, CREBZF, CREG1, CREG2, CRELD1, CRELD2, CREM, CRHBP, CRHR1, CRHR2, CRIM1, CRIM1-DT, CRIP1, CRIP2, CRIP3, CRIPT, CRIPTO, CRISP1, CRISP2, CRISP3, CRISPLD1,
CRISPLD2, CRK, CRKL, CRLF1, CRLF2, CRLF3, CRLS1, CRMP1, CRNKL1, CROCC, CROCC2, CROCCP2, CROCCP3, CROT, CRP, CRPPA, CRPPA-AS1, CRTAC1, CRTAM, CRTAP, CRTC1, CRTC2, CRTC3, CRTC3-AS1, CRX,
CRY1, CRY2, CRYAB, CRYBA1, CRYBA2, CRYBA4, CRYBB1, CRYBB2, CRYBB2P1, CRYBB3, CRYBG1, CRYBG2, CRYBG3, CRYGD, CRYGGP, CRYGN, CRYGS, CRYL1, CRYM, CRYZ, CRYZL1, CRYZL2P, CRYZL2P-SEC16B, CS, CSAD,
CSAG1, CSAG4, CSDC2, CSDE1, CSE1L, CSE1L-DT, CSF1, CSF1R, CSF2, CSF2RA, CSF2RB, CSF2RBP1, CSF3, CSF3R, CSGALNACT1, CSGALNACT2, CSGALNACT2-DT, CSH2, CSHL1, CSK, CSKMT, CSMD1, CSMD2, CSMD3, CSNK1A1,
CSNK1A1P1, CSNK1D, CSNK1E, CSNK1G1, CSNK1G2, CSNK1G2-AS1, CSNK1G3, CSNK2A1, CSNK2A2, CSNK2B, CSPG4, CSPG4P13, CSPG5, CSPP1, CSRNP1, CSRNP2, CSRNP3, CSRP1, CSRP1-AS1, CSRP2, CSRP3, CST13P, CST2, CST3, CST5,
CST6, CST7, CST9, CST9LP2, CSTA, CSTB, CSTBP1, CSTF1, CSTF2, CSTF2T, CSTF3, CSTF3-DT, CSTP2, CSTPP1, CT62, CT66, CT70, CT75, CTAG2, CTAGE10P, CTAGE11P, CTAGE12P, CTAGE13P, CTAGE14P, CTAGE16P,
CTAGE3P, CTAGE7P, CTB-30L5.1, CTBP1, CTBP1-AS, CTBP1-DT, CTBP2, CTBP2P4, CTBS, CTC1, CTCF, CTCFL, CTDNEP1, CTDP1, CTDP1-DT, CTDSP1, CTDSP2, CTDSPL, CTDSPL2, CTF1, CTF2P, CTH, CTHRC1, CTIF, CTLA4,
CTNNA1, CTNNA1-AS1, CTNNA2, CTNNA3, CTNNAL1, CTNNB1, CTNNBIP1, CTNNBIP1-AS1, CTNNBL1, CTNND1, CTNND2, CTNS, CTPS1, CTPS2, CTR9, CTRB1, CTRB2, CTRC, CTRL, CTSA, CTSB, CTSC, CTSD, CTSE, CTSF,
CTSG, CTSH, CTSK, CTSL, CTSL3P, CTSO, CTSS, CTSV, CTSW, CTSZ, CTTN, CTTNBP2, CTTNBP2NL, CTU1, CTU2, CTXN1, CTXN2, CTXND1, CUBN, CUBNP1, CUBNP2, CUBNP3, CUEDC1, CUEDC2, CUL1,
CUL2, CUL3, CUL4A, CUL4B, CUL5, CUL7, CUL9, CUTA, CUTALP, CUTC, CUX1, CUX2, CUZD1, CWC15, CWC22, CWC25, CWC27, CWF19L1, CWF19L2, CWH43, CX3CL1, CX3CR1, CXADR, CXCL1, CXCL10,
CXCL11, CXCL12, CXCL14, CXCL16, CXCL2, CXCL3, CXCL5, CXCL6, CXCL8, CXCR1, CXCR2, CXCR3, CXCR4, CXCR6, CXorf38, CXorf49C, CXorf58, CXorf65, CXXC1, CXXC1P1, CXXC4, CXXC4-AS1, CXXC5, CXXC5-AS1, CYB561,
CYB561A3, CYB561D1, CYB561D2, CYB5A, CYB5B, CYB5D1, CYB5D2, CYB5R1, CYB5R2, CYB5R3, CYB5R4, CYB5R5, CYBA, CYBB, CYBC1, CYBRD1, CYC1, CYCS, CYCSP2, CYCSP23, CYCSP5, CYCSP52, CYCSP53, CYFIP1, CYFIP2,
CYGB, CYKILR, CYLD, CYLD-AS1, CYMP, CYMP-AS1, CYP11A1, CYP11B1, CYP11B2, CYP17A1, CYP19A1, CYP1A1, CYP1B1, CYP1B1-AS1, CYP20A1, CYP21A2, CYP24A1, CYP26A1, CYP26B1, CYP26C1, CYP27A1, CYP27B1, CYP27C1, CYP2A6, CYP2A7,
CYP2AB1P, CYP2B6, CYP2C58P, CYP2C9, CYP2D6, CYP2D8P, CYP2E1, CYP2F1, CYP2G1P, CYP2J2, CYP2R1, CYP2S1, CYP2T1P, CYP2T3P, CYP2U1, CYP2U1-AS1, CYP2W1, CYP39A1, CYP3A43, CYP3A5, CYP3A51P, CYP3A7, CYP46A1, CYP4A11, CYP4A27P,
CYP4A44P, CYP4B1, CYP4F11, CYP4F12, CYP4F2, CYP4F22, CYP4F3, CYP4F32P, CYP4F33P, CYP4F35P, CYP4F36P, CYP4F8, CYP4V2, CYP4Z1, CYP4Z2P, CYP51A1, CYP51A1-AS1, CYP7A1, CYP7B1, CYREN, CYRIA, CYRIB, CYS1, CYSLTR1, CYSLTR2,
CYSRT1, CYSTM1, CYTH1, CYTH1P1, CYTH2, CYTH3, CYTH4, CYTIP, CYTL1, CYTOR, CYYR1, CYYR1-AS1, CZIB, CZIB-DT, D2HGDH, DAAM1, DAAM2, DAAM2-AS1, DAB1, DAB1-AS1, DAB2, DAB2IP, DACH1, DACT1, DACT2,
DACT3, DACT3-AS1, DAD1, DAG1, DAGLA, DAGLB, DALRD3, DANCR, DAND5, DANT2, DAO, DAP, DAP-DT, DAP3, DAPK1, DAPK2, DAPK3, DAPL1, DAPP1, DARS1, DARS1-AS1, DARS2, DAW1, DAXX, DAZAP1,
DAZAP2, DAZL, DBF4, DBF4B, DBH, DBH-AS1, DBI, DBIL5P, DBN1, DBNDD1, DBNDD2, DBNL, DBP, DBR1, DBT, DBX2, DCAF1, DCAF10, DCAF11, DCAF12, DCAF12L1, DCAF12L2, DCAF13, DCAF15, DCAF16,
DCAF17, DCAF4, DCAF4L1, DCAF5, DCAF6, DCAF7, DCAF8, DCAF8-DT, DCAF8L1, DCAF8L2, DCAKD, DCBLD1, DCBLD2, DCC, DCD, DCDC1, DCDC2, DCDC2B, DCDC2C, DCHS1, DCHS2, DCK, DCLK1, DCLK2, DCLK3,
DCLRE1A, DCLRE1B, DCLRE1C, DCN, DCP1A, DCP1B, DCP2, DCPH1, DCPS, DCST1, DCST1-AS1, DCST2, DCSTAMP, DCT, DCTD, DCTN1, DCTN1-AS1, DCTN2, DCTN3, DCTN4, DCTN5, DCTN6, DCTN6-DT, DCTPP1, DCUN1D1,
DCUN1D2, DCUN1D3, DCUN1D4, DCUN1D5, DCXR, DCXR-DT, DDA1, DDAH1, DDAH2, DDB1, DDB2, DDC, DDERMMAL, DDHD1, DDHD1-DT, DDHD2, DDI2, DDIAS, DDIT3, DDIT4, DDIT4-AS1, DDIT4L, DDIT4L-AS1, DDN, DDN-AS1,
DDO, DDOST, DDR1, DDR2, DDRGK1, DDX1, DDX10, DDX10P2, DDX11, DDX11-AS1, DDX11L10, DDX11L17, DDX11L2, DDX11L5, DDX17, DDX18, DDX18P1, DDX18P3, DDX19A, DDX19A-DT, DDX19B, DDX20, DDX21, DDX23, DDX24,
DDX25, DDX27, DDX28, DDX31, DDX39A, DDX39B, DDX39B-AS1, DDX3X, DDX3Y, DDX4, DDX41, DDX42, DDX43, DDX43P3, DDX46, DDX47, DDX49, DDX5, DDX50, DDX51, DDX52, DDX54, DDX55, DDX56, DDX59,
DDX59-AS1, DDX6, DDX60, DDX60L, DEAF1, DECR1, DECR2, DEDD, DEDD2, DEF6, DEF8, DEFA5, DEFA8P, DEFA9P, DEFB1, DEFB109F, DEFB112, DEFB114, DEFB119, DEFB121, DEFB122, DEFB124, DEFB129, DEFB130C, DEFB130D,
DEGS1, DEGS2, DEK, DELE1, DELEC1, DEMA1, DENND10, DENND11, DENND1A, DENND1B, DENND1C, DENND2A, DENND2B, DENND2C, DENND2D, DENND3, DENND3-AS1, DENND4A, DENND4B, DENND4C, DENND5A, DENND5B, DENND5B-AS1, DENND6A, DENND6A-DT,
DENND6B, DENR, DENRP4, DEPDC1, DEPDC1-AS1, DEPDC1B, DEPDC4, DEPDC5, DEPDC7, DEPP1, DEPTOR, DERA, DERL1, DERL2, DERL3, DES, DESI1, DESI2, DET1, DEUP1, DEXI, DFFA, DFFB, DFFBP1, DGAT1,
DGAT2, DGAT2-DT, DGAT2L6, DGAT2L7P, DGCR10, DGCR2, DGCR5-1, DGCR6L, DGCR8, DGKA, DGKB, DGKD, DGKE, DGKG, DGKH, DGKI, DGKQ, DGKZ, DGLUCY, DGUOK, DGUOK-AS1, DHCR24, DHCR7, DHCR7-DT, DHDDS,
DHDH, DHFR, DHFR2, DHH, DHH-AS1, DHODH, DHPS, DHRS1, DHRS11, DHRS12, DHRS13, DHRS2, DHRS3, DHRS4, DHRS4-AS1, DHRS4L1, DHRS4L2, DHRS7, DHRS7B, DHRS9, DHTKD1, DHX15, DHX16, DHX29, DHX30,
DHX32, DHX33, DHX34, DHX35, DHX36, DHX37, DHX38, DHX40, DHX57, DHX58, DHX8, DHX9, DIABLO, DIAPH1, DIAPH1-AS1, DIAPH2, DIAPH3, DICER1, DICER1-AS1, DIDO1, DIMT1, DIMT1P1, DIO1, DIO2, DIO2-AS1,
DIO3OS, DIP2A, DIP2B, DIP2C, DIP2C-AS1, DIP2C-AS2, DIPK1A, DIPK1B, DIPK1C, DIPK2A, DIPK2B, DIRAS1, DIRAS2, DIRAS3, DIRC3, DIS3, DIS3L, DIS3L-AS1, DIS3L2, DISC1, DISC1-IT1, DISP2, DISP3, DIXDC1, DKC1,
DKFZP434A062, DKK1, DKK2, DKK2-AS2, DKK3, DKKL1, DLAT, DLC1, DLD, DLEC1, DLEC1P1, DLEU1-AS1, DLEU2, DLEU7-AS1, DLG1, DLG1-AS1, DLG2, DLG3, DLG4, DLG5, DLGAP1, DLGAP1-AS3, DLGAP1-AS6, DLGAP2, DLGAP2-AS1,
DLGAP3, DLGAP4, DLGAP4-AS1, DLGAP5, DLK1, DLK2, DLL1, DLL3, DLL4, DLST, DLX1, DLX2, DLX2-DT, DLX3, DLX4, DLX5, DLX6, DMAC1, DMAC2, DMAC2L, DMAP1, DMBT1, DMBT1L1, DMBX1, DMC1,
DMD, DMGDH, DMKN, DMP1, DMP1-AS1, DMPK, DMRT1, DMRT2, DMRT3, DMRTA1, DMRTA2, DMRTC2, DMTF1, DMTF1-AS1, DMTN, DMWD, DMXL1, DMXL2, DNA2, DNAAF1, DNAAF10, DNAAF11, DNAAF19, DNAAF2, DNAAF3,
DNAAF3-AS1, DNAAF4, DNAAF4-CCPG1, DNAAF5, DNAAF6, DNAAF8, DNAAF9, DNAH1, DNAH10, DNAH11, DNAH12, DNAH14, DNAH17, DNAH2, DNAH3, DNAH5, DNAH5-AS1, DNAH6, DNAH7, DNAH8, DNAH9, DNAI1, DNAI2, DNAI3, DNAI4

Factor: RUNX1 (RUNX family transcription factor 1)
